Gene set: hsa-miR-571
Species: Homo sapiens
Database: Harmonizome dataset TargetScan Predicted Conserved microRNA Targets
Description: microRNA 571. microRNAs (miRNAs) are short (20-24 nt) non-coding RNAs that are involved in post-transcriptional regulation of gene expression in multicellular organisms by affecting both the stability and translation of mRNAs. miRNAs are transcribed by RNA polymerase II as part of capped and polyadenylated primary transcripts (pri-miRNAs) that can be either protein-coding or non-coding. The primary transcript is cleaved by the Drosha ribonuclease III enzyme to produce an approximately 70-nt stem-loop precursor miRNA (pre-miRNA), which is further cleaved by the cytoplasmic Dicer ribonuclease to generate the mature miRNA and antisense miRNA star (miRNA*) products. The mature miRNA is incorporated into a RNA-induced silencing complex (RISC), which recognizes target mRNAs through imperfect base pairing with the miRNA and most commonly results in translational inhibition or destabilization of the target mRNA. The RefSeq represents the predicted microRNA stem-loop. [provided by RefSeq, Sep 2009] (NCBI Entrez Gene Database, 693156)
Link: http://www.targetscan.org/cgi-bin/targetscan/vert_70/targetscan.cgi?mirg=hsa-miR-571
Set type: microRNA
Association: target gene-microRNA associations predicted using conserved miRNA seed sequences
Measurement: association by computational motif search

Genes (137):
LAMA1 CYP24A1 SPAG8 SYNPO2 PAPOLA USP48 STK36 QKI CSNK2A1 GPC6 ZWINT GPAT3 GRID1 TXK GLG1 DSCAML1 C9orf57 HUWE1 OTUD3 RANBP10 QTMAN HS3ST1 ADARB2 FKBP5 ZNF585A
CHD1 CREBBP LINGO1 NPAS3 ZFP64 GNB2 KCNC1 SPATA2 MFSD6 CTDSPL CREBZF SPSB1 RAP1A CHL1 RBM4 AADACL3 METTL9 MAP1A CALM1 ARL4A FBXO42 SCRT2 TRIM9 CREBRF RNF7
CAMSAP2 ZBTB4 KIAA0232 TRIM26 GPX6 POU3F1 SAMD12 TBKBP1 NFATC3 KMT2D MLLT1 ABLIM3 PALM2AKAP2 PDXDC1 XPO1 ZNF652 DTX4 RAP1GAP2 ODF2L SGTB TNRC6B HIP1 TIMP2 ELAVL1 BRAP
CHTF8 CACNG7 ZFHX4 FAF2 ANKRD42 SF1 AFF1 FAM199X ST8SIA4 HMGCL GPRC5A CDS2 IBSP HMGB1 FRAS1 GPX8 ELAPOR2 CHAD FOXP2 GDI1 SH3BP5L ZDHHC15 CMTM4 ANAPC16 CELSR2
YAF2 FBXW7 UCK2 CACUL1 SLC4A4 NIPBL ATP13A3 CACNG8 WIPF2 DNAL1 SLC16A6 TMUB2 STX17 TCF4 PLXDC1 SLC6A20 DTX1 NR2C2 IGSF9B EIF5A2 FIGNL2 ZSWIM4 FRMPD4 NAV1 VTI1A
SYVN1 SOX4 GGCX SCN3B LRP8 TNRC6C CALU ARK2C NUFIP2 FAXC ONECUT2 STK17B
